positive regulation of mitotic DNA damage checkpoint
Mus musculus, Gene Ontology annotations

Any process that activates or increases the frequency, rate or extent of mitotic DNA damage checkpoint.

Identifier: GO:1904291
Synonyms: up regulation of mitotic DNA damage checkpoint; up-regulation of mitotic DNA damage checkpoint; upregulation of mitotic DNA damage checkpoint
Parent terms: is a positive regulation of cell cycle process; is a regulation of mitotic DNA damage checkpoint; is a positive regulation of DNA damage checkpoint
Regulates: positively regulates mitotic DNA damage checkpoint signaling
Aspect: biological process
Evidence codes: IEA electronic annotation; ISO sequence orthology; ISS sequence or structural similarity

Genes annotated directly (1):
- Map3k20 (mitogen-activated protein kinase kinase kinase 20): involved in, ISS; IEA; ISO
